# deafness-intellectual disability, Martin-Probst type syndrome

Organism: Homo sapiens
Source: Rat Genome Database disease ontology annotations
Evidence codes: EXP inferred from experiment

A syndromic X-linked intellectual disability characterized by severe bilateral deafness, intellectual disability, umbilical hernia and abnormal dermatoglyphics that has material basis in variation on the X chromosome.

Genes annotated directly (1):
- RAB40AL (RAB40A like): EXP from CTD PMID:22581972

Identifier: DOID:0060830
Synonyms: Martin-Probst Deafness-Mental Retardation Syndrome; Martin-Probst syndrome; MRXSMP; syndromic X-linked mental retardation, Martin-Probst type
Parent terms: is a syndromic X-linked intellectual disability; is a sensorineural hearing loss; is a syndrome; is a Multiple Abnormalities
